GO term: peroxide sensor activity
Species: Schizosaccharomyces pombe
Database: Gene Ontology annotations
Description: Binding to hydrogen peroxide (H2O2) and eliciting a change in the protein's activity in response to the intracellular level of that small molecule.
Identifier: GO:0140442
Parent terms: is a molecular sensor activity
Aspect: molecular function
Evidence codes: EXP inferred from experiment

Genes annotated directly (1):
- mak2 (phosphorelay sensor kinase Mak2): enables, EXP PMID:20919928
